EIF6 (Homo sapiens): relations recorded in curated interaction databases

EIF6 interacts with ABCF1 (BioGRID/HPRD) [PMID 16169070]; ABHD14A (BioGRID) [PMID 22863883]; ACAP3 (BioGRID/HPRD) [PMID 16169070]; ACE2 (BioGRID) [PMID 36057605]; ACO2 (BioGRID) [PMID 27684187]; ACP1 (IntAct) [PMID 17353931]; ACTG1 (BioGRID/HPRD) [PMID 16169070]; AGR2 (BioGRID) [PMID 30575818]; AHSA1 (IntAct) [PMID 17353931]; AKT1S1 (BioGRID/HPRD) [PMID 16169070]; ALDH2 (BioGRID/HPRD) [PMID 16169070]; ALMS1 (BioGRID) [PMID 34079125]; ANLN (BioGRID) [PMID 31586073]; ANO7 (BioGRID) [PMID 32176628]; ANP32A (BioGRID) [PMID 24981860]; ANXA2 (IntAct) [PMID 17353931]; APC2 (HPRD) [PMID 16169070]; APEX1 (IntAct) [PMID 17353931]; API5 (BioGRID) [PMID 26344197]; APP (BioGRID) [PMID 21832049]; ARF6 (IntAct/BioGRID) [PMID 17353931]; ARHGAP23 (BioGRID) [PMID 32203420]; ARHGAP25 (BioGRID) [PMID 32203420]; ARHGAP40 (BioGRID) [PMID 32203420]; ARHGEF4 (IntAct/BioGRID) [PMID 32203420].
EIF6 interacts with ASPM (IntAct) [PMID 17353931]; ATF1 (BioGRID) [PMID 17353931]; ATF2 (BIND) [PMID 15546613]; ATG16L1 (BioGRID) [PMID 30196744]; ATP5PO (IntAct) [PMID 17353931]; BAP1 (BioGRID) [PMID 35446349]; BASP1 (BioGRID) [PMID 24981860]; BCCIP (IntAct/BioGRID) [PMID 17353931, 24778252, 26186194, 28514442, 33961781, 34079125]; BIRC3 (BioGRID) [PMID 30948266]; BIRC6 (BioGRID) [PMID 34079125]; BMI1 (IntAct) [PMID 34316702]; BRCA1 (BioGRID) [PMID 34591612]; BRD4 (IntAct) [PMID 22761572]; BRIX1 (BioGRID) [PMID 34079125]; BTF3 (IntAct) [PMID 17353931]; BZW2 (BioGRID) [PMID 22863883]; CACYBP (IntAct) [PMID 17353931]; CALM1 (BioGRID) [PMID 24981860]; CALM2 (BioGRID) [PMID 24981860]; CALM3 (BioGRID) [PMID 24981860]; CAND1 (IntAct/BioGRID) [PMID 21145461]; CAPN1 (BioGRID) [PMID 22863883]; CBR1 (IntAct) [PMID 17353931]; CCDC124 (BioGRID) [PMID 34079125]; CCND2 (BioGRID) [PMID 27371349].
EIF6 interacts with CCNF (BioGRID) [PMID 33729478, 36114006]; CCNO (HPRD) [PMID 15231747]; CCT2 (BioGRID) [PMID 34079125]; CCT3 (BioGRID) [PMID 34079125]; CCT5 (BioGRID) [PMID 34079125]; CCT6A (BioGRID) [PMID 34079125]; CCT8 (BioGRID) [PMID 34079125]; CDC27 (BioGRID) [PMID 34079125]; CDC37 (BioGRID) [PMID 34079125]; CDK7 (BioGRID) [PMID 36042349]; CEBPZ (BioGRID) [PMID 34079125]; CEP126 (BioGRID/HPRD) [PMID 16169070]; CFL1 (BioGRID) [PMID 22863883]; CFTR (IntAct) [PMID 26618866, 29924966, 31324722]; CHD3 (BioGRID) [PMID 28977666]; CHD4 (BioGRID) [PMID 28977666]; CHMP4A (BioGRID) [PMID 26344197]; CHMP4B (BioGRID) [PMID 26344197, 31586073]; CHMP4C (BioGRID) [PMID 31586073]; CIT (BioGRID) [PMID 31586073]; CKMT1A (IntAct) [PMID 17353931]; CKMT1B (IntAct) [PMID 17353931]; CLEC4G (IntAct/BioGRID) [PMID 18230642, 18624398]; CLTC (BioGRID) [PMID 26344197]; CMPK1 (IntAct) [PMID 17353931].
EIF6 interacts with CNBP (BioGRID) [PMID 22863883]; CNOT2 (IntAct/BioGRID) [PMID 26496610]; CREBBP (BIND) [PMID 15616580]; CRELD1 (BioGRID/HPRD) [PMID 16169070]; CS (IntAct) [PMID 17353931]; CSNK2A1 (BioGRID) [PMID 36736316]; CSNK2A2 (BioGRID) [PMID 36736316]; CSNK2A3 (BioGRID) [PMID 36736316]; CSNK2B (IntAct/BioGRID) [PMID 21900206]; CTNNB1 (BioGRID) [PMID 27684187]; CUL1 (IntAct/BioGRID) [PMID 21145461]; CUL3 (IntAct/BioGRID) [PMID 21145461, 35563538]; CUL7 (BioGRID) [PMID 24711643]; DCPS (BioGRID) [PMID 29478914]; DDOST (IntAct) [PMID 17353931]; DDRGK1 (BioGRID) [PMID 32807901]; DDX27 (BioGRID) [PMID 26344197]; DDX31 (BioGRID) [PMID 34079125]; DDX39A (BioGRID) [PMID 26344197]; DDX3X (IntAct) [PMID 22323517]; DDX54 (BioGRID) [PMID 34079125]; DDX55 (BioGRID) [PMID 34079125]; DDX56 (BioGRID) [PMID 34079125]; DFFA (BioGRID) [PMID 22863883]; DHX33 (BioGRID) [PMID 34079125].
EIF6 interacts with DHX57 (BioGRID) [PMID 34079125]; DHX58 (IntAct/BioGRID) [PMID 21903422]; DHX9 (BioGRID) [PMID 22939629]; DICER1 (BioGRID) [PMID 35831314]; DNAJC15 (BioGRID) [PMID 33957083]; DNAJC2 (BioGRID) [PMID 33957083]; DNAJC21 (BioGRID) [PMID 34079125]; DNAJC8 (BioGRID) [PMID 33957083]; DNAJC9 (BioGRID) [PMID 33957083]; DOT1L (BioGRID) [PMID 35850772]; DUSP12 (BioGRID) [PMID 34079125]; E2F1 (BIND) [PMID 10766737, 11799067]; E2F2 (BIND) [PMID 10766737]; E2F3 (BIND) [PMID 10766737]; E2F4 (BIND/BioGRID) [PMID 10766737, 11799067, 15525513, 15782160, 35253629]; EBNA1BP2 (BioGRID) [PMID 22939629, 26344197, 34079125]; ECPAS (BioGRID) [PMID 34079125]; ECT2 (BioGRID) [PMID 22990118]; EEF1D (IntAct) [PMID 17353931]; EFL1 (BioGRID) [PMID 34079125]; EFTUD2 (BioGRID) [PMID 28515276]; EIF1AX (IntAct) [PMID 17353931]; EIF2AK2 (IntAct/BioGRID) [PMID 21903422]; EIF2S3 (BioGRID) [PMID 34079125]; EIF3B (BioGRID) [PMID 15946946].
EIF6 interacts with EIF3C (BioGRID) [PMID 15946946]; EIF3E (IntAct) [PMID 17353931]; EIF3I (IntAct) [PMID 17353931]; EIF3J (BioGRID) [PMID 15946946]; EIF3K (IntAct) [PMID 17353931]; EIF4E (BioGRID) [PMID 22863883]; EIF5B (BioGRID) [PMID 34079125]; ELAC2 (BioGRID) [PMID 26344197]; ELP3 (BIND) [PMID 15616580]; ENOX1 (BioGRID/HPRD) [PMID 16169070]; EP300 (BioGRID) [PMID 33742100]; ERBB2 (BIND) [PMID 15380516]; ESR1 (IntAct/BioGRID) [PMID 26487511, 31527615]; ETFA (BioGRID) [PMID 34079125]; FAM72D (IntAct) [PMID 17353931]; FANCD2 (BioGRID) [PMID 31180492]; FARP1 (HPRD) [PMID 16169070]; FBL (BioGRID) [PMID 22939629, 26344197]; FGF11 (BioGRID) [PMID 28027390]; FH (IntAct) [PMID 17353931]; FIBP (IntAct/BioGRID) [PMID 17353931]; FKBP3 (BioGRID) [PMID 24981860]; FKBP4 (BioGRID) [PMID 34079125]; FLII (BioGRID) [PMID 34079125]; FMR1 (IntAct) [PMID 32525608].
EIF6 interacts with FSCN1 (IntAct) [PMID 17353931]; FUNDC2 (BioGRID/HPRD) [PMID 16169070]; FUS (IntAct/BioGRID) [PMID 17353931]; FZR1 (BioGRID) [PMID 33306668]; GABARAP (IntAct) [PMID 20562859]; GANAB (IntAct) [PMID 17353931]; GATD3 (BioGRID) [PMID 24981860]; GDI2 (IntAct) [PMID 17353931]; GET3 (BioGRID) [PMID 22863883]; GGH (BioGRID) [PMID 24981860]; GH1 (IntAct) [PMID 17353931]; GINS3 (BioGRID) [PMID 22863883]; GIT1 (BioGRID/HPRD) [PMID 16169070]; GNL2 (BioGRID) [PMID 34079125]; GNL3 (BioGRID) [PMID 22939629]; GNL3L (BioGRID) [PMID 34079125]; GPATCH4 (BioGRID) [PMID 34079125]; GRPEL1 (IntAct) [PMID 17353931]; GTPBP4 (IntAct/BioGRID) [PMID 17353931, 24778252, 34079125]; H2AC4 (BioGRID) [PMID 27248496]; H2AC8 (BioGRID) [PMID 27248496]; H3-3A (BIND) [PMID 15616580]; H3-3B (BIND) [PMID 15616580]; H4C1 (BioGRID) [PMID 30804502]; H4C11 (BioGRID) [PMID 30804502].
EIF6 interacts with H4C12 (BioGRID) [PMID 30804502]; H4C13 (BioGRID) [PMID 30804502]; H4C14 (BioGRID) [PMID 30804502]; H4C15 (BioGRID) [PMID 30804502]; H4C16 (BioGRID) [PMID 30804502]; H4C2 (BioGRID) [PMID 30804502]; H4C3 (BioGRID) [PMID 30804502]; H4C4 (BioGRID) [PMID 30804502]; H4C5 (BioGRID) [PMID 30804502]; H4C6 (BioGRID) [PMID 30804502]; H4C8 (BioGRID) [PMID 30804502]; H4C9 (BioGRID) [PMID 30804502]; HAS1 (IntAct/BioGRID) [PMID 17353931]; HAUS8 (BioGRID) [PMID 34079125]; HDAC4 (BioGRID) [PMID 27684187]; HDAC9 (IntAct/BioGRID) [PMID 23752268]; HIP1 (BioGRID/HPRD) [PMID 16169070]; HMGB2 (BioGRID) [PMID 24981860]; HNRNPD (IntAct/BioGRID) [PMID 26496610]; HNRNPU (BioGRID) [PMID 22939629]; HPF1 (BioGRID/HPRD) [PMID 16169070]; HPRT1 (BioGRID) [PMID 22863883]; HSPA1A (BioGRID) [PMID 22863883]; HSPA1B (BioGRID) [PMID 22863883]; HSPA4L (IntAct) [PMID 17353931].
EIF6 interacts with HSPA7 (BioGRID) [PMID 22863883]; HSPA9 (BioGRID) [PMID 22863883]; HTRA4 (IntAct/BioGRID) [PMID 31470122]; IFI16 (BioGRID) [PMID 25693804]; IFI35 (BIND) [PMID 15380516]; IMPA1 (BioGRID) [PMID 26344197]; IMPDH2 (IntAct) [PMID 17353931]; ITFG1 (BioGRID) [PMID 25437307]; ITGB4 (BioGRID/HPRD) [PMID 9374518]; JUN (BIND/IntAct) [PMID 15546613, 25609649]; KDM4C (IntAct/BioGRID) [PMID 24981860]; KIF14 (BioGRID) [PMID 31586073]; KIF23 (BioGRID) [PMID 31586073]; KLF16 (IntAct/BioGRID) [PMID 35140242]; KLF9 (IntAct/BioGRID) [PMID 35140242]; LIN28A (IntAct) [PMID 34816099]; LMNB1 (BioGRID) [PMID 22939629]; LOXL2 (BioGRID) [PMID 31409639]; LRIF1 (BioGRID/HPRD) [PMID 16169070]; LRRC49 (BioGRID) [PMID 34079125]; LRRC59 (IntAct) [PMID 17353931]; LSG1 (BioGRID) [PMID 34079125]; LTN1 (BioGRID) [PMID 34079125]; LYAR (IntAct) [PMID 17353931]; MAD2L1 (IntAct) [PMID 17353931].
EIF6 interacts with MAGOH (IntAct) [PMID 17353931]; MAP2K3 (IntAct/BioGRID) [PMID 31980649]; MCC (IntAct) [PMID 17353931]; MCFD2 (BioGRID) [PMID 26344197]; MCRS1 (IntAct) [PMID 17353931]; MEN1 (BioGRID) [PMID 35850772]; MEOX2 (BioGRID) [PMID 32296183]; MOV10 (BioGRID) [PMID 35831314]; MRPS31 (BioGRID) [PMID 16169070]; MSRB3 (IntAct/BioGRID) [PMID 32296183]; MYC (BioGRID) [PMID 29467282]; MYDGF (IntAct) [PMID 17353931]; MYL6 (IntAct) [PMID 17353931]; MYO5A (BioGRID) [PMID 34079125]; NAA40 (BioGRID) [PMID 33916271]; NCL (BioGRID) [PMID 27049334]; NEDD4 (IntAct/BioGRID) [PMID 24981860]; NFX1 (BioGRID) [PMID 31059266]; NIN (BioGRID) [PMID 28718761]; NLRP1 (BioGRID) [PMID 26344197]; NMD3 (BioGRID) [PMID 24778252]; NOL8 (BioGRID) [PMID 34079125]; NOP2 (BioGRID) [PMID 22939629, 34079125]; NOP53 (BioGRID) [PMID 24778252]; NOP58 (BioGRID) [PMID 22939629].
EIF6 interacts with NPEPPS (IntAct/BioGRID) [PMID 17353931, 26344197]; NPM1 (BioGRID) [PMID 35271311]; NR2C2 (BioGRID) [PMID 30463901]; NREP (IntAct) [PMID 22365962]; NTRK1 (BioGRID) [PMID 25921289]; NUDC (IntAct) [PMID 17353931]; NUDCD3 (BioGRID) [PMID 34079125]; NUDT5 (IntAct) [PMID 17353931]; NUP188 (BioGRID) [PMID 34079125]; NUP35 (BioGRID) [PMID 32344865]; NUPR1 (BioGRID) [PMID 32780723]; OAS3 (IntAct/BioGRID) [PMID 21903422]; OAT (IntAct/BioGRID) [PMID 17353931]; OBSL1 (BioGRID) [PMID 24711643]; OFD1 (BioGRID/HPRD) [PMID 16169070]; OR2C1 (BioGRID) [PMID 24981860]; OS9 (HPRD) [PMID 16169070]; OTUB1 (IntAct) [PMID 26752685]; PA2G4 (IntAct) [PMID 17353931]; PABPN1 (BioGRID) [PMID 26344197]; PAFAH1B2 (BioGRID) [PMID 22863883]; PAICS (IntAct/BioGRID) [PMID 17353931]; PARK7 (BioGRID) [PMID 24981860]; PARP1 (BioGRID) [PMID 35013556]; PDCD11 (BioGRID) [PMID 34079125].
EIF6 interacts with PDCD4 (BioGRID) [PMID 26344197]; PDHA1 (BioGRID/HPRD) [PMID 16169070]; PDIA4 (BioGRID) [PMID 24981860]; PEBP1 (BioGRID) [PMID 24981860]; PEPD (BioGRID) [PMID 22863883]; PFDN2 (IntAct) [PMID 17353931]; PFDN4 (BioGRID) [PMID 26344197]; PGAM1 (BioGRID) [PMID 24981860]; PHB1 (BioGRID) [PMID 27025967]; PHF8 (IntAct/BioGRID) [PMID 26496610]; PIH1D1 (BioGRID) [PMID 28515276]; PLEKHA4 (BioGRID) [PMID 31091453]; PLK1 (IntAct/BioGRID) [PMID 21900206]; POLA2 (BioGRID) [PMID 16169070]; POLR2A (BIND) [PMID 15899964]; POLR2B (BioGRID) [PMID 34079125]; POP1 (BioGRID) [PMID 24778252]; PPAN (BioGRID) [PMID 24778252, 34079125]; PPIB (BioGRID) [PMID 26344197]; PPIE (BioGRID) [PMID 27684187]; PPIP5K1 (BioGRID) [PMID 34079125]; PPP1CC (BioGRID) [PMID 30344098]; PPP2CB (IntAct) [PMID 17353931]; PPP2R1A (IntAct) [PMID 17353931]; PPP5C (BioGRID) [PMID 22863883].
EIF6 interacts with PRC1 (BioGRID) [PMID 31586073]; PRDX3 (BioGRID) [PMID 24981860]; PRKAB1 (IntAct) [PMID 17353931]; PRKCB (HPRD) [PMID 14654845]; PRPF8 (BioGRID) [PMID 28515276]; PSMA4 (BioGRID) [PMID 26344197]; PSMB1 (IntAct) [PMID 17353931]; PSMB3 (IntAct) [PMID 17353931]; PSMD1 (BioGRID) [PMID 34079125]; PSME1 (BioGRID/HPRD) [PMID 16169070]; PTEN (BioGRID) [PMID 31685992]; PTMS (BioGRID) [PMID 24981860]; PUM3 (BioGRID) [PMID 26344197, 34079125]; RACK1 (BIND/BioGRID/HPRD) [PMID 14654845]; RAF1 (BioGRID) [PMID 36244648]; RAN (BioGRID) [PMID 26344197]; RARA (BioGRID) [PMID 35271311]; RARS1 (BioGRID) [PMID 22863883]; RBL2 (BIND) [PMID 10766737, 15525513]; RBM11 (BioGRID) [PMID 34079125]; RBM14 (BioGRID) [PMID 22939629]; RBM28 (BioGRID) [PMID 34079125]; RBM34 (BioGRID) [PMID 34079125]; RBM39 (BioGRID) [PMID 28302793]; RBM42 (BioGRID) [PMID 35271311].
EIF6 interacts with RBM8A (BioGRID) [PMID 24981860]; RBX1 (BioGRID) [PMID 30349055]; RC3H1 (BioGRID) [PMID 30209976]; RC3H2 (BioGRID) [PMID 30209976]; RCC2 (IntAct) [PMID 17353931]; RECQL4 (BioGRID) [PMID 29229926]; RGS10 (IntAct/BioGRID) [PMID 17353931]; RHOBTB2 (BioGRID) [PMID 31871319]; RNF113A (BioGRID) [PMID 35819319]; RNF2 (BioGRID) [PMID 24457600]; RNF8 (BioGRID) [PMID 35831895]; RPL10A (BioGRID) [PMID 35831314]; RPL11 (BioGRID) [PMID 35831314]; RPL12 (BioGRID) [PMID 35831314]; RPL13 (BioGRID) [PMID 35831314]; RPL13A (BioGRID) [PMID 26344197]; RPL14 (BioGRID) [PMID 34079125]; RPL17 (BioGRID) [PMID 22939629]; RPL18A (BioGRID) [PMID 22939629, 26344197]; RPL21P97 (BioGRID) [PMID 17353931]; RPL23 (BioGRID) [PMID 22939629]; RPL27 (BioGRID) [PMID 35831314]; RPL3 (IntAct/BioGRID) [PMID 17353931, 26344197]; RPL30 (BioGRID) [PMID 35831314]; RPL31 (BioGRID) [PMID 22939629, 26344197].
EIF6 interacts with RPL34 (IntAct/BioGRID) [PMID 17353931, 26344197]; RPL36 (BioGRID) [PMID 26344197]; RPL37A (BioGRID) [PMID 22939629, 26344197]; RPL4 (BioGRID) [PMID 22939629, 26344197, 35271311]; RPL5 (BioGRID) [PMID 22939629, 26344197]; RPL6 (BioGRID/HPRD) [PMID 16169070, 22939629]; RPL7 (BioGRID) [PMID 22939629]; RPL7A (BioGRID) [PMID 35831314]; RPL8 (BioGRID) [PMID 26344197]; RPL9 (BioGRID) [PMID 22939629, 26344197]; RPL9P7 (BioGRID) [PMID 22939629, 26344197]; RPL9P8 (BioGRID) [PMID 22939629, 26344197]; RPLP0 (BioGRID) [PMID 26344197, 34079125]; RPLP2 (BioGRID) [PMID 35831314]; RPS15A (BioGRID) [PMID 22939629, 26344197]; RPS16 (IntAct) [PMID 17353931]; RPS24 (BioGRID) [PMID 22939629]; RPS3 (IntAct) [PMID 22323517]; RPS4X (BioGRID) [PMID 22939629, 26344197]; RPS5 (BioGRID) [PMID 22939629]; RPS6 (IntAct/BioGRID) [PMID 22939629, 29568061]; RRM1 (IntAct) [PMID 17353931]; RRP15 (IntAct/BioGRID) [PMID 17353931]; RRP1B (IntAct/BioGRID) [PMID 20926688, 34079125]; RUVBL1 (IntAct) [PMID 17353931].
EIF6 interacts with RUVBL2 (BioGRID) [PMID 26344197]; SDAD1 (BioGRID) [PMID 34079125]; SEC13 (IntAct) [PMID 17353931]; SEPTIN3 (BioGRID/HPRD) [PMID 16169070]; SERPINA5 (IntAct) [PMID 24388360]; SH3BP1 (BioGRID) [PMID 32203420]; SHLD3 (IntAct) [PMID 29656893]; SHMT2 (IntAct) [PMID 17353931]; SIRT7 (BioGRID) [PMID 22586326]; SLC16A11 (IntAct) [PMID 28666119]; SLFN11 (BioGRID) [PMID 33536335]; SMARCA4 (BIND) [PMID 15616580]; SMC2 (BioGRID) [PMID 34079125]; SNIP1 (BioGRID) [PMID 30404004]; SNRNP70 (BioGRID) [PMID 29802200]; SNU13 (BioGRID) [PMID 26344197]; SORBS1 (IntAct/BioGRID) [PMID 17353931]; SOS2 (BioGRID) [PMID 32203420]; SOX15 (IntAct/BioGRID) [PMID 35140242]; SOX2 (IntAct/BioGRID) [PMID 34732716, 35140242]; SPTBN1 (BioGRID) [PMID 35831314]; SRP19 (BioGRID) [PMID 35271311]; SRPRB (IntAct) [PMID 17353931]; STAU1 (BioGRID) [PMID 29395067, 36232890]; STIP1 (BioGRID) [PMID 34079125].
EIF6 interacts with STMN1 (BioGRID) [PMID 24981860]; STUB1 (BioGRID) [PMID 35831314]; SUMO2 (BioGRID) [PMID 24981860]; TAF1 (BIND) [PMID 15899964]; TALDO1 (IntAct) [PMID 17353931]; TCP1 (BioGRID) [PMID 34079125]; TGFB1 (BioGRID) [PMID 27684187]; TK1 (IntAct/BioGRID) [PMID 21900206]; TKT (BioGRID) [PMID 24981860]; TNFAIP8 (BioGRID) [PMID 22863883]; TOP2A (BioGRID) [PMID 24778252]; TOP2B (BioGRID) [PMID 24778252]; TOP3B (BioGRID) [PMID 35748872]; TPGS1 (BioGRID) [PMID 34079125]; TPM3 (IntAct) [PMID 17353931]; TRIM25 (BioGRID) [PMID 29117863]; TRIM28 (BioGRID) [PMID 29955894]; TRIM67 (BioGRID) [PMID 36215168]; TRIP13 (BioGRID) [PMID 34079125]; TSNAX (BioGRID) [PMID 26344197]; TSPAN5 (HPRD) [PMID 16169070]; TUBB2A (BioGRID) [PMID 34079125]; TUFM (IntAct) [PMID 17353931]; TUT7 (BioGRID) [PMID 34079125]; TXNL1 (BioGRID) [PMID 34079125].
EIF6 interacts with UBE2I (IntAct) [PMID 17353931]; UCHL1 (IntAct) [PMID 17353931]; UFL1 (BioGRID) [PMID 32807901]; UPF3B (BioGRID/HPRD) [PMID 16169070, 34079125]; URB1 (BioGRID) [PMID 34079125]; USP33 (BioGRID) [PMID 16169070]; USP36 (BioGRID) [PMID 34079125]; VAC14 (IntAct/BioGRID) [PMID 32296183]; VAPA (BioGRID) [PMID 26344197]; VCAM1 (IntAct/BioGRID) [PMID 19738201]; VDAC1 (IntAct) [PMID 17353931]; WFS1 (BioGRID/HPRD) [PMID 16169070]; WWP2 (BioGRID) [PMID 31048545]; XRN2 (BIND/IntAct/BioGRID) [PMID 15231747]; YAP1 (BioGRID) [PMID 27684187]; YARS1 (IntAct/BioGRID) [PMID 17353931]; YWHAB (BioGRID) [PMID 24981860]; ZBTB2 (BioGRID) [PMID 33301849]; ZBTB26 (IntAct/BioGRID) [PMID 21988832]; ZC3H15 (BioGRID) [PMID 34079125]; ZC3H18 (BioGRID) [PMID 29298432]; ZNF622 (BioGRID) [PMID 24778252, 34079125]; ZRANB1 (BioGRID) [PMID 35944360].
EIF6 is in a complex with AGO2 (CORUM) [PMID 17507929]; DICER1 (CORUM) [PMID 17507929]; MOV10 (CORUM) [PMID 17507929]; RPL10A (CORUM) [PMID 17507929]; RPL11 (CORUM) [PMID 17507929]; RPL12 (CORUM) [PMID 17507929]; RPL13 (CORUM) [PMID 17507929]; RPL14 (CORUM) [PMID 17507929]; RPL15 (CORUM) [PMID 17507929]; RPL18A (CORUM) [PMID 17507929]; RPL19 (CORUM) [PMID 17507929]; RPL21 (CORUM) [PMID 17507929]; RPL27 (CORUM) [PMID 17507929]; RPL28 (CORUM) [PMID 17507929]; RPL30 (CORUM) [PMID 17507929]; RPL32 (CORUM) [PMID 17507929]; RPL34 (CORUM) [PMID 17507929]; RPL35A (CORUM) [PMID 17507929]; RPL36 (CORUM) [PMID 17507929]; RPL37A (CORUM) [PMID 17507929]; RPL7 (CORUM) [PMID 17507929]; RPL7A (CORUM) [PMID 17507929]; RPLP1 (CORUM) [PMID 17507929]; RPLP2 (CORUM) [PMID 17507929]; RSL24D1 (CORUM) [PMID 17507929].
EIF6 is in a complex with TARBP2 (CORUM) [PMID 17507929].